# Dyrk1a (dual-specificity tyrosine phosphorylation regulated kinase 1a)

Organism: Mus musculus
Source: ChIP-Atlas target genes
Method: ChIP-seq peaks within 1 kb of the transcription start site, averaged over public experiments; at most 1,000 genes are listed

Genes ranked by mean peak score (696):
Denr, Qrich1, Cdk12, Sspn, Lamp1, Eif4a3, Scamp5, Psmd5, Akap11, Wdr27, 1600012H06Rik, Wdr77, Atp5pb, Styxl1, Mdh2, Stxbp4, Cox11, Rbm39, Mapk14, Arf3, Zbtb40, Psmb2, Rps19, Ankfy1, Rraga,
Sec23ip, Ube2d3, Hspa4, Myef2, Ttc14, Supt5, Crebzf, Micos10, Rps3a1, Rbm26, Puf60, Zzz3, Uhrf2, Nudt1, Mob1a, Rpl12, Lrsam1, Cenpt, Ireb2, Fam76a, Rps7, Slc25a4, Dnajc27, Nsun3, Eif5,
Dbr1, Mms22l, Zcchc14, Abhd18, Banp, Smim10l1, Rpl7a, Med22, Golm2, Vdac3, Tmem209, Ssmem1, Mfsd8, Btbd10, Tspyl1, Ska3, Mrpl57, Atf2, Srsf10, Map3k7, Wdr6, Fubp1, Dnajb4, Cul5, Zfp566,
Rpp38, Tas1r1, Nol9, Asxl1, Naa38, Cyb5d1, Coq9, Ciapin1, Rpl10a, Zkscan2, Haspin, Ppp4r3b, Herc1, Smarca5, Polr2b, Noa1, Naa35, Spdl1, Rpl26, Ciao3, Tmem134, Aip, Exo5, B230219D22Rik, Abi1,
Creld2, Alg12, Ercc6l2, Copb2, Cdc45, Rab33b, Dnajc19, Rps28, Ndufa7, Sugp1, Mau2, Matr3, Stk38l, Luc7l2, Yod1, Edrf1, Cct8, Spsb3, Nubp2, Adnp, Slc39a9, Erh, Chuk, Tmco1, Ddhd2,
Lsm14a, Atf7, Mcts2, Ksr2, Ikzf5, Acadsb, Zfp91, Lpxn, Fadd, Wdr73, Ncoa4, Slc25a11, Rnf167, Micu2, Relch, Pign, Crls1, Tcf25, Ccdc174, Rnpc3, Ssbp1, Septin7, Prdx1, Mysm1, Gdi2,
Mettl16, Ptpn4, Cct5, Atpsckmt, Vmac, Ndufa11, Nop14, Grk4, Zmym3, Slc15a4, Slc35b4, Phf12, 4833439L19Rik, Dph5, Exosc10, Tgds, Srcap, Lrif1, Ggnbp2, Sap18b, Sap18, Sipa1l1, Mre11a, Ankrd49, Oasl1,
Kazald1, Hax1, Pibf1, Dis3, Yipf3, Polr1c, Pnpla6, Marchf7, Rnf4, Asph, Rpl35, Trappc2, Ofd1, Xpc, Lsm3, Gpatch3, Smdt1, Rc3h2, Npm1, Psmb6, Rfesd, Dlat, Tomm7, Smc1b, Cdc5l,
Mrtfb, Ubr3, BC004004, Nprl3, Stag3, Gpc2, Nptn, Tubgcp5, Ddx20, Rbm15, Glce, Camk2d, Cherp, Sec62, Mpc2, Dcaf6, Crtc1, Utp25, Dmac1, Ctnnbl1, Agl, Nudt2, Kif24, Gpbp1, Clptm1,
Pcnt, Dffa, Pbld2, Hnrnph3, Nsun5, Rictor, Dctn2, Ssr4, Idh3g, Icmt, Cul3, Thap1, Neurl4, 2810408A11Rik, Tmem129, Tacc3, Spag16, Ndufs5, Cnot11, Hsbp1, Nol11, Rab5c, Znhit6, Dld, Gpr19,
Mrps14, Vps4b, Zfp53, Mak16, Cdk8, Get4, 4930447C04Rik, Usp47, Fcf1, Arel1, Thap11, Josd2, Fktn, Phaf1, Dars1, Rfx1, Ppm1g, Cd2ap, Zzef1, Cyb5d2, Pik3r2, Dzip3, Cip2a, Map10, Phkb,
Itfg1, Nanp, Birc6, 1110004F10Rik, Nup58, Ttc32, Slc39a7, Rxrb, Spata33, Chmp1a, Mrpl40, Hira, Etfa, Taok1, Huwe1, Slc12a2, Slc25a19, Thap7, Kifbp, Tmem183a, Lsm8, Csde1, Zmat2, Tmem116, Mrpl15,
Erp29, Czib, Coa8, Bag5, Grb2, Nkrf, Mbtps1, Fam135a, Prpf4, Ehd1, Cdc26, Vmp1, Srp19, Ptrh2, Zfc3h1, Thap2, Usp53, Sprtn, Exoc8, Cry2, Bclaf1, Thada, Nfyc, Timm13, Chaf1a,
Leo1, Zwilch, Rpl4, Nktr, Sf3a2, Plekhj1, Stx4a, Taf5, Upf3a, Spc25, Smg5, Pmf1, Ncoa5, Cnot3, Cdc20, Mrfap1, Ralbp1, Ints9, Hmbox1, Tmem107, Snrpg, Cand1, Tmem127, Srsf5, Rps2,
Faap100, Ciao1, Klhdc9, Zfp317, Suv39h1, Asmt, Qtman, Dffb, Cep104, Chmp6, Ncapg, Pou4f1, Drg1, Cpsf1, Ptgr2, Gmppa, Rps6, Zbtb2, Mafg, Ramac, Bzw1, Phf5a, Aco2, Ino80, Brf1,
Naa25, Srsf4, Hells, Lsm4, Ell, Mtg1, Wdr7, Gga1, Nrbf2, Tmx3, Dguok, Erlin1, Pop7, Cwf19l2, Plod2, Wnk1, Tube1, Fam229b, Snx5, Mgme1, Rab6a, Mob1b, Cep350, Rmi1, Hnrnpk,
Ift74, Carmil1, Usp37, Cnot9, Ubr1, Me2, Ift46, Srfbp1, Laptm4a, Zfp286, Dram2, Dnajc9, Cept1, Rbpj, Sec63, D1Pas1, Golga7, E4f1, Ankrd13c, Slc5a6, Atraid, Zeb1, Taf11, Mphosph6, Ergic2,
Arl2bp, Zfp512b, Troap, Larp4b, Lyrm7, Ube2d2a, Ate1, Smarcd2, Akap1, Spint2, Nagpa, Psph, Cct6a, Pole3, 4933430I17Rik, Rpl17, Pcmtd1, Gid8, Dido1, Ube2e3, Dgke, Eef1g, Trim59, Thoc1, Polr2e,
Trp53rkb, Hdac6, Ahctf1, Churc1, Srebf1, Gps2, Bckdk, Faf1, Nfatc3, Eif3d, Snrnp70, Mrps7, Gga3, Dnajc12, Tti2, Ppp5c, Zfp219, Ppip5k2, Gin1, Ccnb1, Yif1b, Xrra1, Spcs2, Scg3, Kpna2,
Kin, Atp5f1c, Tasor2, Mrps18c, Helq, Ccdc62, Ncapg2, Bbs5, Snapin, Ssbp4, Cnbp, Timm17a, Prdx4, Spg11, Csnk1g2, Ogdh, Vamp3, Taco1, Riok2, B4galt7, Rnf111, Yy1, Vps35, Orc6, Fzd6,
Eml5, Stn1, Smndc1, Slc31a1, Rgl2, Fkbp15, Timm23, Poldip3, Parg, Bcas3, Pdss2, Haus4, Atf4, Taf1d, Nsd3, Bkgd, Rsl24d1, Tmem18, Ddx3x, Clcn4, Papolb, Khsrp, Dus2, Ddx28, Hspa12a,
Eno4, Tab2, Pih1d2, Nkapd1, Lgals8, Wrap53, Adss, Chst12, Supt16, Stx16, Lcmt2, Etf1, Mapda, Pbrm1, Pam16, Klhdc4, Tab3, Tmem242, Fitm2, Dhx9, Ap1g1, Smg7, Gdf1, Cers1, Strip1,
Shprh, Cd2bp2, Bod1, Ndufs7, Mrpl39, Eaf2, Ptges3, Dapk3, Cnpy2, 5730455P16Rik, Rps15a, Ndrg3, Tlk2, Atxn2l, Ppcdc, Yipf2, Tsen2, Timm29, Txndc9, Eif5b, Gtf2a1, Alkbh3, Zfp346, Rpl27a, Nmd3,
Eapp, Aff4, Utp3, Ube3a, Nucleolin, Mrpl21, Kctd5, Ighmbp2, Fundc2, Srrt, Bola1, Ndufaf1, Drc4, Dcaf10, Nop58, Opa1, Npas4, Micu3, Ppp1r12a, Zfp386, Tpr, Odr4, Cc2d1b, Med1, Rad54l2,
Iqgap2, Aaas, Rtf2, Edc4, Agbl3, Ybey, Mcm3ap, Gtpbp2, Gm27021, Emc8, Cox4i1, Cacul1, Atf6, Cyc1, Atp5mc1, Tdp2, Mrpl30, Mitd1, Hyou1, Acot13, Lrrc36, Kctd19, Drg2, Tcte3, Dynlt2a2,
Ermardl1, Dynlt2a3, Ccnj, Tmem250, Pigq, Fbxw8, Tnrc6b, Ints13, Fgfr1op2, Cetn3, Slc25a28, Serbp1, Tsr1, Tmed2, Sgsm2, Rps15, Rfc5, Pradc1, Ece1, Cct7, Ccnt1, Mrps31, Tfpt, Tex9, Tent5b,
Prpf31, Wrnip1, Tnfaip1, Rps16, Ift20, Nmnat1, Lzic, Chek1, Prkdc, Nvl, Mcm4, Ermard, Smg8, Tcf3, Eed, Ipo8, Sfi1, Parpbp, Nup37, Gdpgp1, Cib1, Dcp1a, Cacybp, Leng8, Zdhhc5,
Mpv17l2, Nup133, Nsfl1c, Ash2l, Pcid2, Cul4a, Noc4l, Ddx51, Pde8a, Snapc5, Ankrd17, Tmem68, Tgs1, Wdr25, Wars1, Mettl6, Eaf1, Tex14, Nuf2, Clec16a, Slc39a13
